Transcription factor: TFCP2 (transcription factor CP2)
Species: Homo sapiens
Database: ChEA3, GTEx co-expression library
Content: the 300 genes whose expression follows the factor's most closely across GTEx samples

Co-expressed genes (300):
RNF20, ZNF407-AS1, PTCD2, SCRN3, ZNF425, DENR, PHAX, VTA1, TSLIG3B, ZNF501, RBM18, PLRG1, METTL15, PEX12, PPP1R8, ALKBH8, FERRY3, ZNF146, KIAA1143, NEMF, GUF1, LYRM2, BRCC3, DNAAF10, ZNF772,
LARS1, MRM2, GTPBP10, TSEN15, ZNF619, ZNF45, COX15, ELP3, COPS7A, METTL2B, SRR, CCDC43, DIS3L, ARMC1, ZNF41, C5orf22, ZNHIT6, KAT14, NECTIN2, DFFA, HBS1L, CTCF, CENPBD1P, ZBTB6, ZNF674,
RABL3, INIP, MTERF1, C9orf85, GIN1, OMA1, OTUD6B, DET1, UTP14C, OSGEPL1, KLHL27, LYRM7, WASHC5, EEF1AKMT1, UBA3, ZBTB12, CASP8AP2, VBP1, KNOP1, CNOT7, DHFR2, NKAPD1, EPRS1, RPA1, GTF2H3,
NSL1, ZZZ3, VPS50, NUCKS1, CENPQ, SLC25A46, ZNF197, SMG8, AASDH, UBQLN2, BAZ1B, CUL5, UBE3D, DROSHA, ZNF260, WBP4, EXOC4, TEFM, KCTD18, CSNK1G2, TRAPPC13, TRMT61B, AIMP1, API5, CXCL16,
VCF2, NIF3L1, PEX2, NCBP2, ABRAXAS2, PRIMPOL, BCDIN3D-AS1, DPH5, SLC7A6OS, SP2-AS1, ATPSCKMT, OPA1, DBR1, DCLRE1A, MSANTD4, SLC12A2-DT, ZNF287, RNASEH1-DT, PUS7L, MRPL1, MED20, ZBTB14, GPALPP1, HPF1, CEBPZOS,
RBBP5, ZNF527, ASF1A, PMS2, TMCC1-DT, USP14, RPL7L1, KLHL9, RPRD2, GTF2H5, RAB30, WDR89, TMEM9B-AS1, ZNF132, NHLRC1, DUS4L, DARS1, TRIM32, PARG, CRIPT, MBLAC2, TRMT13, GPRC5D-AS1, MED1, LMBR1L,
GRSF1, BBS10, UBE3A, COA7, NLN, DDX6, PUDP, PRMT3, RBM34, LMNTD2, CRY1, THAP1, UEVLD, ZNF594, RPAP3, ZKSCAN8P1, QRSL1, UBE2L3, RABEP1, ESF1, POLR3K, ZNF561-AS1, ZNF17, NXPE3, MTRES1,
ANKRD17, VAPB, ICE2, ASNSD1, ZCCHC14, CHCHD7, MRPS27, ORC3, ZNF84, SMIM8, CSNK2A1, TSN, HMGN3-AS1, ZFP3, MFAP1, BRF2, LINC00515, TOGARAM1, TCEANC2, WDR82, SMU1, ELP4, CARHSP1, ICE1, MAP2K4P1,
DCAF17, TMEM69, FKTN, NTPCR, H2AJ, ZMYND15, GOPC, MIGA1, POLR3G, ZFP37, TTF1, MTERF3, RIMOC1, SNHG21, C1orf159, RNF170, HINT3, MSH3, NMNAT1, CWC27, ZNF644, CHM, ZNF485, MKLN1-AS, RBL1,
POLR1G, ZNF283, RIOK2, MAP10, ZNF337-AS1, CRKL, DOT1L, ZNF696, OGFOD1, FCF1, BCDIN3D, ZNF138, ERCC8, POMK, SIKE1, TDRD10, ATG4C, TATDN3, ZCCHC4, KBTBD4, CCDC127, SPAST, LINC00471, UBTF, KIFC3,
ZNF513, BTF3L4, UBE2E1, CDPF1, VPS72, ZNF585B, RAD50, HOXC8, MINCR, MNAT1, ARL14EP, FAN1, UQCC6, EIF2AK4, ZNF404, DCTN4, HCG11, ZFP82, WDCP, METTL18, LARP7, C22orf39, SLC6A16, C10orf143, AGGF1,
CRNKL1, UBE3B, PHF8, FIGNL1, POLA1, ZNF623, MRPS14, TSSK3, EIF2B1, NARS2, WDR12, RPUSD2, ATIC, UTP23, DMAC1, PHKG2, ZFR, ZXDA, FASTKD3, OLA1, MRPL19, ETNK2, INTS13, ZNF843, ATP7B
